Organism: Homo sapiens
Source: ChEA3, GTEx co-expression library
Content: the 300 genes whose expression follows the factor's most closely across GTEx samples

Co-expressed genes (300):
DPH7, NSUN5P1, ANKZF1, TUBGCP6, CENPT, DMAP1, MEN1, FCSK, ANAPC2, SNRNP70, CDK5RAP3, TSEN54, CLK2, ABCC10, ATP13A1, METTL17, RHOT2, FAAP100, ZNF692, DDX56, CNOT3, GIGYF1, AFG3L1P, IRF3, SGSM3,
ZNF335, PIDD1, TRMT2A, LEMD2, HAUS5, HPS4, E4F1, C1orf35, GTF3C5, WDR33, UNK, LRRC45, MUTYH, GGA2, RBM10, BRAT1, CLASRP, TARBP2, ZNF862, CCNL2, INTS11, FBXL6, LIG1, RAD9A, DDX39B,
OGFOD2, CAPN15, ZNF133, QTRT1, FAM193B, NEIL1, PLA2G4B, AP1G2, TELO2, RCE1, AUP1, EDC4, PRPF39, GAK, ATG4B, HINFP, ZNF384, CDK10, TOP3B, ADCK5, IDUA, RBCK1, ZNF767P, MZF1, ING5,
IP6K2, PRR14, FANCG, MOGS, SFI1, UPF1, SRCAP, LTO1, ACIN1, TUBGCP2, SH2B1, VPS28, PRKRIP1, XAB2, LMF2, METTL25B, CROCC, COQ4, AKAP17A, ATAD3B, PNN, NELFA, LENG8, SLC35H1, TSNARE1,
ZNF33B, METTL3, DUS1L, USP21, TMEM259, PAN2, RETREG3, KLHL17, WDR59, PCGF3, HNRNPH1, ATF6B, PRPF3, FBRSL1, AGAP6, RPL18, RBM5, FBXL8, MDM4, TSC2, ELMO3, CDAN1, TTC17, KDM4C, CLUHP3,
ITFG2, NPRL2, OGT, CUL9, RBM6, SRSF6, ZNF789, SYTL1, YJU2B, PLXNB2, TAF13, PCNX3, MRNIP, NUP85, DGCR8, TRABD, RAD51-AS1, KMT5C, RCCD1, CAPZA2, PAN3, LINC01089, HID1, DIDO1, SF1,
TAF1C, HEXD, RBM39, EME2, DDX51, MED23, ULK3, ENKD1, LDLRAP1, DDX55, RASSF7, GGA3, SPOUT1, AKAP8L, NOP53, STX16, CTC1, PPOX, OFD1, PPIL2, ANKHD1, ZNF600, NUMA1, KANSL1, MKS1,
U2AF2, AP4B1, PTPN23, TMEM147-AS1, GOLGA8A, COPS8, SYVN1, FEZ2, CHKB, NRG4, SPPL2B, MAP3K21, GTPBP3, PAXIP1-DT, BRD2, ZMIZ2, DPH3, SETD4, VPS16, ZNF782, KAT2A, CAPN10, PRSS16, ZNF202, KHDC4,
EEF1D, NXF1, THOC1, LUC7L, ZNF700, SZT2, RAB2A, DDX11, ZC3H11A, RUSF1, TNK1, ERCC5, LRRC14, RRAGA, CIRBP, BLTP3B, PRPF38B, CNNM3, TMEM51-AS1, PFDN1, IKBKB, CDK3, JMJD7, STAG3L5P, WBP4,
NFRKB, SNRNP27, GOLGA8B, UBTF, COASY, WBP1, ZNF182, OSBPL1A, XKR6, RPS15, DCTN6, OSBPL2, INTS6L, WDR27, PHRF1, ANAPC5, SMARCD1, ARL6IP5, PABPN1, DFFB, ZNF662, ZNF655, MAMDC4, MAML1, ANKRD49,
PILRB, PEX19, NUBP2, CCDC57, SRRM2, SLC75A1, ILF3, LARGE2, TRMT1, INO80E, KRI1, PABPC1L, LUC7L3, ZNF525, TRIM52, UCKL1, POLR1D, POGZ, HEATR5A, TPRN, SELENOO, TTC31, TRA2A, NVL, SNHG7,
CCNT2, ERP29, TIA1, PAIP1, PRKCSH, C10orf95-AS1, SBDS, RHEB, PROSER1, PDIA2, ZNF875, PAXBP1, RXRB, ZNF276, CDC42BPG, CC2D1A, PTPN11, RBM14, QSOX2, CHTF18, OSGEP, POLR2H, RPS5, CEP95, PDCD4

Transcription factor: CXXC1 (CXXC finger protein 1)
